Transcription factor: IKZF3 (IKAROS family zinc finger 3)
Species: Homo sapiens
Database: ChEA3 tissue library, osteoblast
Content: genes co-expressed with the factor in samples of this tissue

Co-expressed genes (300):
SCIMP, SLC11A1, NIBAN3, MCF2L2, HNRNPA1P54, SLC16A10, C12orf60, TCF23, SLC14A2, XKR4, MOGAT3, USHBP1, MYO15A, TNFRSF9, CABP4, GRAMD4P3, SAG, PTPN7, NUGGC, POU2AF1, SLFN12L, AP4S1, IYD, CYP4F8, ZNF891,
VWA5B1, MACC1, LAIR1, MEFV, SLC9A4, EPPIN, DNAAF1, CHRNA7, LIN28A, IGHVII-30-43, MORN3, SSTR2, CFAP92, SH2D3A, TCEANC2, CACNG8, NECTIN4-AS1, RP11-10O17.1, CTC-281F24.3, RP11-153M7.3, RPS6KA5, CFAP221, OLA1P3, SIGLEC10, KIR3DX1,
ABHD12B, ASB3, RNFT2, CIMIP5, RP11-169L17.3, SLC27A5, AL049794.1, ORC4, NPFFR1, CASP16P, CEACAM22P, OPHN1, ADIPOQ, KLB, ZBTB8B, PYHIN1, MYLK3, HLA-V, GPR82, CCR4, UPB1, KLRD1, WDPCP, PRSS27, PPP5D1P,
FAM221A, FAM153A, MROH7, HAMP, IGHVII-20-3, NOPCHAP1, ZNF383, CTB-134H23.3, RP11-2I17.1, REDIC1, H2BC26, RP11-566K19.12, ACKR2, SLC3A1, YWHAQP5, AC110926.4, AC073065.3, RP11-814E24.1, SPATA21, AL354828.2, LRRC69, AP005901.1, DUX4L19, CDHR4, ZNF774,
SLC24A4, RP4-701O16.5, NDUFV3, EIF4E1B, RP11-467J12.4, HP, PALM3, LCK, GAB2, SLC35E3, TSLIG3C, KLHL6, ITGAX, CA5A, HMGB1P39, PCDH11Y, TOGARAM2, CFAP74, PLEKHA4, ZNF835, CYP1A2, SLC5A5, ZC3H11D, ADGRV1, P2RX5-TAX1BP3,
C1orf115, CFAP251, NET1, MYT1L, CFAP54, CCDC122, SYTL1, C22orf46P, EPB41L4A, TVP23A, BTNL9, GUSBP3, ZSWIM9, CNDP1, RP11-111M22.2, HYKK, RPL21P122, DPY19L2P2, RP11-231P20.2, FBXW4, C15orf40, ABHD1, VSIG1, PABIR3, DCX,
GSG1L, ZC3H12D, TRAK2, CYP4B1, GDF11, MTFMT, PGPEP1, ARL5C, KCNJ5, ZNF850, MGAT4C, RP11-308D16.2, ZNF26, AGBL1, LRTOMT, MYO3B, LRG1, RAB11FIP4, XKR9, BNIP3P28, HTN3, SPACA6, GLIPR1L2, TVP23C, CFAP107,
FAM74A4, RBM22P2, SIDT1, MTO1, ALDH1L1, CACNA1F, GFI1B, HLA-DQA1, RP11-483E23.2, FCAR, MAS1, HBG2, ZNF101, SRGAP3, MTURN, TMEM105, STUM, CCDC90B, SPN, CYSLTR1, ANKRD62, CTB-159G17.3, TMEM266, MYOZ3, CA11,
CENPB, KIAA1328, NUDT16, HINT3, FUT1, KCNJ6, RASSF3, RASGRP3, DRC8, ZNF665, ACBD7, CYP4F11, FUT2, RP11-216M21.1, HERC2P5, ASPHD1, RBM47, BNIP3P37, HERC2P8, IL40, LRMDA, CSF2RA, FAM228B, SLC25A45, MIPOL1,
C4orf36, FRK, NOS1, MUC5B, AL645728.1, SACK1F, GBP4, NSRP1, ZNF506, HNRNPA1P40, ATXN3, RP11-849H4.2, ZNF354B, WDR43, CTC-539A10.7, KPNA5, NWD1, KLC3, RP11-492D6.3, NCKAP1L, TMEM45B, ITGAL, TMEM182, RPAP2, TMEM212,
GABRG3, HTR3E, ZIK1P1, AC007347.1, RNF125, NSG1, SV2B, PNLIPRP1, HYAL4, A2ML1, APOBEC3A, LST1, RHBG, GNRHR2, RP11-153I24.5, STAP2, HCAR1, RPS6P20, GDPGP1, RIC3, RP5-1000K24.2, CRX, LDHBP1, CD33, MYO1F,
DOCK8, MARVELD3, GRIN2B, OR1X1P, ZNF554, CREB3L3, IL12RB1, SCN2B, AC073657.1, RP11-307A17.2, AL353898.1, PRB1, CRIPTO, SSX2B, TPH2, IFT54, TMPRSS3, PRAM1, PKP4, ZNF556, KIAA2012, LY9, SULT1B1, TAF15, FAM135B
